# UCAUGAA

Organism: Homo sapiens
Source: miEAA, miRBase Seed family mature

microRNAs (1):
- hsa-miR-7154-5p
